positive regulation of calcium ion transport into cytosol
Mus musculus, Gene Ontology annotations

Any process that increases the rate of the directed movement of calcium ions into the cytosol of a cell. The cytosol is that part of the cytoplasm that does not contain membranous or particulate subcellular components.

Identifier: GO:0010524
Parent terms: is a positive regulation of cytosolic calcium ion concentration; is a regulation of calcium ion transport into cytosol; is a positive regulation of calcium ion transmembrane transport
Regulates: positively regulates calcium ion transport into cytosol
Aspect: biological process
Evidence codes: IDA direct assay; IEA electronic annotation; IGI genetic interaction; ISO sequence orthology

Genes annotated directly (5):
- Bax (BCL2-associated X protein): acts upstream of or within, IGI with Bak1 (positively regulates calcium ion transport into cytosol) PMID:15613488
- P2rx7 (purinergic receptor P2X, ligand-gated ion channel, 7): involved in, IEA; ISO
- Bak1 (BCL2-antagonist/killer 1): acts upstream of or within, IGI with Bax (positively regulates calcium ion transport into cytosol) PMID:15613488
- Trpc3 (transient receptor potential cation channel, subfamily C, member 3): involved in, IEA; ISO
- Cav1 (caveolin 1, caveolae protein): involved in, IDA PMID:19052258

Genes annotated directly: involved in, ISO (12):
Adcyap1r1, Akap5, Asph, Bmp4, Cd4, Ffar1, Gimap3, Gimap5, Grin1, Lhcgr, Oga, P2rx4
